# neurodevelopmental disorder with speech delay and behavioral abnormalities

Organism: Rattus norvegicus
Source: Alliance of Genome Resources disease annotations
Evidence codes: IEA electronic annotation

An autosomal dominant intellectual developmental disorder characterized by delayed motor, speech, and/or cognitive development beginning in infancy or early childhood and behavioral abnormalities that has material basis in heterozygous mutation in the UBR5 gene on chromosome 8q22.

Associated genes (1):
- Ubr5 (ubiquitin protein ligase E3 component n-recognin 5): implicated via orthology, IEA based on UBR5 (Hsa)

Identifier: DOID:0070710
Synonyms: NEDSBH
Parent terms: is a autosomal dominant intellectual developmental disorder
